GO term: adenylate cyclase-inhibiting G protein-coupled receptor signaling pathway
Species: Mus musculus
Database: Gene Ontology annotations
Description: A G protein-coupled receptor signaling pathway in which the signal is transmitted via the inhibition of adenylyl cyclase activity and a subsequent decrease in the intracellular concentration of cyclic AMP (cAMP).
Identifier: GO:0007193
Synonyms: adenylate cyclase-inhibiting GPCR signaling pathway; G protein signaling, adenylate cyclase inhibiting pathway; G protein signaling, adenylyl cyclase inhibiting pathway; G protein signalling, adenylate cyclase inhibiting pathway; G protein signalling, adenylyl cyclase inhibiting pathway; G-protein signaling, adenylate cyclase inhibiting pathway
Parent terms: is a adenylate cyclase-modulating G protein-coupled receptor signaling pathway
Child terms with annotated genes: adenylate cyclase-inhibiting dopamine receptor signaling pathway (7); adenylate cyclase-inhibiting G protein-coupled glutamate receptor signaling pathway (9); adenylate cyclase-inhibiting G protein-coupled acetylcholine receptor signaling pathway (8); adenylate cyclase-inhibiting serotonin receptor signaling pathway (9); adenylate cyclase-inhibiting opioid receptor signaling pathway (2); adenylate cyclase-inhibiting adrenergic receptor signaling pathway (4)
Aspect: biological process
Evidence codes: IBA biological aspect of ancestor; IDA direct assay; IEA electronic annotation; IGI genetic interaction; IMP mutant phenotype; ISA sequence alignment; ISO sequence orthology; ISS sequence or structural similarity

Genes annotated directly (36):
- Adgrg3 (adhesion G protein-coupled receptor G3): acts upstream of or within, ISO | involved in, IEA; ISO
- Adgrg6 (adhesion G protein-coupled receptor G6): acts upstream of or within, ISO | involved in, ISS; ISO
- Adora3 (adenosine A3 receptor): involved in, ISS; ISO
- Adrb3 (adrenergic receptor, beta 3): involved in, IDA PMID:10207024; IDA PMID:17032647; ISO; IEA
- Aplnr (apelin receptor): acts upstream of or within, ISO | involved in, ISS; ISO; IEA
- Casr (calcium-sensing receptor): acts upstream of or within, ISO | involved in, IDA PMID:23143333; ISO; IEA
- Cxcr4 (C-X-C motif chemokine receptor 4): acts upstream of or within, ISO | involved in, ISS; ISO
- Edn1 (endothelin 1): acts upstream of or within, IGI with Avp PMID:15632412; IDA PMID:2542249
- Ednra (endothelin receptor type A): acts upstream of or within, IGI with Avp (occurs in collecting duct) PMID:15928212
- Ffar3 (free fatty acid receptor 3): acts upstream of or within, IMP (occurs in sympathetic neuron) PMID:21518883 | involved in, ISS
- Fshr (follicle stimulating hormone receptor): acts upstream of or within, IDA (occurs in osteoclast) PMID:16630814
- Gabbr1 (gamma-aminobutyric acid type B receptor subunit 1): acts upstream of or within, ISO | involved in, ISS; ISO; IEA
- Gnai1 (G protein subunit alpha i1): acts upstream of or within, ISO | involved in, IEA; ISO
- Gnai2 (G protein subunit alpha i2): acts upstream of or within, IMP PMID:8622915; ISA PMID:3092218 | involved in, IBA
- Gpr146 (G protein-coupled receptor 146): acts upstream of or within, ISO | involved in, IBA; IEA; ISO
- Gpr176 (G protein-coupled receptor 176): acts upstream of or within, IMP PMID:26882873 | involved in, IBA
- Htr1d (5-hydroxytryptamine (serotonin) receptor 1D): involved in, ISS; ISO
- Insl3 (insulin-like 3): involved in, IBA; ISO
- Lpar1 (lysophosphatidic acid receptor 1): involved in, IDA PMID:11040035
- Mrgprx1 (MAS-related GPR, member X1): involved in, ISS
- Npb (neuropeptide B): acts upstream of or within, ISO PMID:12118011
- Npy2r (neuropeptide Y receptor Y2): acts upstream of or within, IDA PMID:24316073 | involved in, IEA; ISO
- Opn4 (opsin 4 (melanopsin)): involved in, IDA PMID:35274137; IEA; ISO
- Oprd1 (opioid receptor, delta 1): acts upstream of or within, IDA PMID:8738226
- Oprm1 (opioid receptor, mu 1): acts upstream of or within, IDA PMID:8738226 | involved in, ISS; ISO
- Palm (paralemmin): acts upstream of or within, IDA PMID:16386234 | involved in, IBA
- Psap (prosaposin): involved in, IDA PMID:23690594; IBA
- Psapl1 (prosaposin-like 1): involved in, IBA
- Ptgdr2 (prostaglandin D2 receptor 2): acts upstream of or within, IDA PMID:12878180
- Ptger4 (prostaglandin E receptor 4 (subtype EP4)): acts upstream of or within, ISO | involved in, ISO
- Ric8a (RIC8 guanine nucleotide exchange factor A): acts upstream of or within, IDA PMID:17593019
- S1pr1 (sphingosine-1-phosphate receptor 1): acts upstream of or within, IDA PMID:11443127 | involved in, ISO; IEA
- S1pr3 (sphingosine-1-phosphate receptor 3): acts upstream of or within, IDA PMID:11443127
- Smo (smoothened, frizzled class receptor): involved in, IDA PMID:31168089; IEA; ISO
- Sstr2 (somatostatin receptor 2): acts upstream of or within, IDA PMID:9166719
- Taar1 (trace amine-associated receptor 1): acts upstream of or within, ISO | involved in, IDA PMID:37935376; IDA PMID:37963465; IEA; ISO

Genes annotated directly: involved in, IBA; IEA; ISO (4):
- Cort (cortistatin)
- Gpr37 (G protein-coupled receptor 37)
- Gpr37l1 (G protein-coupled receptor 37-like 1)
- Mtnr1a (melatonin receptor 1A)

Genes annotated directly: acts upstream of or within, ISO (9):
- Gpr15 (G protein-coupled receptor 15)
- Gpr15lg (G protein coupled receptor 15 ligand)
- Grm2 (glutamate receptor, metabotropic 2)
- Chlsn (cholesin)
- Apln (apelin)
- Cxcl12 (C-X-C motif chemokine ligand 12)
- Grm3 (glutamate receptor, metabotropic 3)
- Grm4 (glutamate receptor, metabotropic 4)
- Apela (apelin receptor early endogenous ligand)

Genes annotated directly: involved in, IEA; ISO (13):
- Hcar1 (hydrocarboxylic acid receptor 1)
- Npy (neuropeptide Y)
- Npy1r (neuropeptide Y receptor Y1)
- Htr1b (5-hydroxytryptamine (serotonin) receptor 1B)
- Drd4 (dopamine receptor D4)
- Prkaca (protein kinase, cAMP dependent, catalytic, alpha)
- Mchr1 (melanin-concentrating hormone receptor 1)
- Chrm2 (cholinergic receptor, muscarinic 2, cardiac)
- Gnao1 (guanine nucleotide binding protein, alpha O)
- Hrh4 (histamine receptor H4)
- C5ar1 (complement component 5a receptor 1)
- C3ar1 (complement component 3a receptor 1)
- Nmur2 (neuromedin U receptor 2)

Genes annotated directly: involved in, ISO; IEA (6):
- Adora1 (adenosine A1 receptor)
- Gabbr2 (gamma-aminobutyric acid type B receptor subunit 2)
- Gnaz (guanine nucleotide binding protein, alpha z subunit)
- Marco (macrophage receptor with collagenous structure)
- P2ry1 (purinergic receptor P2Y, G-protein coupled 1)
- Rxfp2 (relaxin/insulin-like family peptide receptor 2)

Genes annotated directly: involved in, ISS; IEA; ISO (8):
P2ry12, Mrgprd, Oxtr, Opn3, Gpr35, Oprl1, Htr1f, Gnai3

Genes annotated directly: involved in, ISO (14):
Grm8, Adra2b, Akap12, Sstr5, Grm7, App, Npr3, Akap5, Mrgprb2, Fpr3, Pde2a, Nmur1, Fpr2, Mrgprb1

Further genes annotated to more specific terms (21):
- Adcy5 (adenylate cyclase 5)
- Adra2a (adrenergic receptor, alpha 2a)
- Adra2c (adrenergic receptor, alpha 2c)
- Adrb2 (adrenergic receptor, beta 2)
- Chrm1 (cholinergic receptor, muscarinic 1, CNS)
- Chrm3 (cholinergic receptor, muscarinic 3, cardiac)
- Chrm4 (cholinergic receptor, muscarinic 4)
- Chrm5 (cholinergic receptor, muscarinic 5)
- Drd2 (dopamine receptor D2)
- Drd3 (dopamine receptor D3)
- Flna (filamin, alpha)
- Grik3 (glutamate receptor, ionotropic, kainate 3)
- Grm1 (glutamate receptor, metabotropic 1)
- Grm5 (glutamate receptor, metabotropic 5)
- Grm6 (glutamate receptor, metabotropic 6)
- Hrh3 (histamine receptor H3)
- Htr1a (5-hydroxytryptamine (serotonin) receptor 1A)
- Htr4 (5 hydroxytryptamine (serotonin) receptor 4)
- Htr5a (5-hydroxytryptamine (serotonin) receptor 5A)
- Htr5b (5-hydroxytryptamine (serotonin) receptor 5B)
- Oprk1 (opioid receptor, kappa 1)
